Gene list: VRK2
Species: Homo sapiens
Database: Harmonizome dataset Kinase Library Serine Threonine Kinome Atlas
Description: vaccinia related kinase 2. This gene encodes a member of the vaccinia-related kinase (VRK) family of serine/threonine protein kinases. The encoded protein acts as an effector of signaling pathways that regulate apoptosis and tumor cell growth. Variants in this gene have been associated with schizophrenia. Alternative splicing results in multiple transcript variants that differ in their subcellular localization and biological activity. [provided by RefSeq, Jan 2014] (NCBI Entrez Gene Database, 7444)
Set type: kinase
Association: substrate-kinase associations from high-thorughput phosphoproteomics data
Measurement: protein phosphorylation by PSPA

Genes (100):
DDX21, KMT2B, NUDT5, TTN, PRKAB1, PKMYT1, MTSS2, HYAL2, KIAA1671, SYDE1, PGAM4, PGAM1, CCT8, DNAJC1, AFF1, SPEN, WWC1, KIF23, TRIM47, PARP10, ARPP21, TRA2B, TRPV4, RBMX, PGAM2,
JUND, PLEKHA4, SAMD11, SFPQ, ZNF687, MYO18A, AMOT, TPRG1L, NUP35, SF3B1, SEMA4C, ILK, TBL1X, E2F4, TNRC6B, USP24, MAPRE2, RELL1, RYR1, ZZEF1, HABP4, ATG2B, AHNAK, SNRPA, ALDOA,
TCOF1, PRAG1, PLEKHN1, ZC3HC1, HNRNPM, POLR3D, MIEF1, MFHAS1, ZC3H10, RBMXL1, CDC5L, KDM2A, DROSHA, MAP2, DLGAP4, MAP1B, ABLIM1, PABIR1, PABIR2, EIF4EBP1, RIF1, SCRIB, AFF4, SUPT5H, PLSCR3,
BIN1, CDC20, BPTF, POLE, PRC1, ASCL2, EIF4EBP2, CLASP1, TP53, MAP2K1, CLCN7, GMIP, TRPM7, CEP170, PHC3, LMNB2, LMNB1, ATP5F1B, SMYD3, LSR, PRPF6, MAPK13, TARBP2, JPH1, PRDM13
